# Bend3 (BEN domain containing 3)

Organism: Mus musculus
Source: ChIP-Atlas target genes
Method: ChIP-seq peaks within 1 kb of the transcription start site, averaged over public experiments; at most 1,000 genes are listed

Genes ranked by mean peak score (858):
Itpk1 Foxk2 Esco1 Ezh2 Dazap1 Ssbp4 Ctcf Brk1 E2f2 2900026A02Rik Keap1 Rfx4 Cbln1 Brd3os Tmsb10 Bsn Synj1 Klf15 Dtx1 Rfx7 Stmn1 Nt5c3b Klhl10 Cblb Zbtb12
Fasn Pde4a Sec24b Zfat Rab12 Tcf3 Mxi1 Snx4 Rmnd5a Mex3a Cdk8 Abhd17b 1110059E24Rik Bend3 Stox2 Map4 Baiap2 Lzts2 Cebpb Ctnna3 Erg Qki Msi2 Shq1 Lats2
Rsad1 Dagla Tnfrsf11a Uhrf1 Smim14 Ints13 Fgfr1op2 Calu Txnrd2 Comt Smco4 Gng10 Vdac1 Tsc22d1 Mgll Ccdc106 Uqcc5 Cmip Igdcc4 Nr2f6 Colgalt1 Sema6b Yeats2 Tet2 Ppp1r9a
Gtf2i Sun2 Scaf1 Erdr1x Rcc2 Baz1a Piezo1 Slc20a1 Dclk2 Cdk17 Rnf111 Shmt1 Spice1 Slc25a51 Prr3 Gnl1 Ypel1 Ivns1abp Bacc1 N4bp2 Smu1 Fam117b Ring1 Apba1 Carmil3
Pogz Auts2 Kdm7a Slc39a13 Rab3a Plekhg1 Mindy2 Tmem260 G3bp1 Usp8 Pts Pak4 Spg21 Cebpzos Vat1 Patj Zfp1 H2az2 Opn3 Zfp316 Canx Ppdpf Zeb1 Cog3 Sgpp2
Nab1 Rai14 Mzt1 Bora Pcsk6 Wbp4 Elf1 Arhgdia Pou2f1 Eno1 Acot4 Kbtbd11 St7 Ccny Tcf12 Pnrc1 Abtb1 Tex264 Got2 Brd7 Actg1 Ptpn3 Camk2b Fign St8sia1
Gjc1 Tmem60 Phtf2 Mier2 Zbtb9 Cep68 Phf13 Acot6 Gemin7 Tle5 Abcc5 Calm1 Appl1 Unc13a Srrd Smyd5 Hps4 Slc5a3 Mrps6 Yars1 S100pbp Rundc3b Rdx Rnf145 Ark2n
Sgsm3 Ism2 Akap8l Tcp11 Cnnm1 Pdp1 Morf4l2 Rpp25 Rab11fip4 Tmem170b Sox11 Ube3d Ets2 Osbpl1a Lypd6 Ube2e1 Pard3 Zfp217 Itpr3 Gng12 Atosa Sh3gl3 Enah Cetn4 Bbs12
Zfp786 Gramd4 Hacl2 Smad4 Rev3l Rbm43 Trio E2f5 Pwwp2a H60b Rusc2 Agpat3 Tmem97 Tasp1 Pals2 Raet1e Raet1a Dtna Col25a1 Tex14 Rad51c Mis18bp1 Kcnh4 Gtf2e2 Lmo1
Helz Fbxo6 Cux2 Zfp69 Ube2q1 Ephb2 Tmem120b Fam241b Rmi1 Hnrnpk Tmtc2 Ccser1 Camkk2 Ccdc142 Vps26c Lonrf2 Ptpn13 Fkbp5 Foxc2 Poglut3 Rgs10 Tspan9 Slc7a1 Ankrd6 Elovl4
Nyap1 Lasp1 Mycn Rcbtb2 Ezr Tmtc4 Seh1l Cdpf1 Steap2 Madd Atp9a Slc7a6 Ephb1 Kras B3gnt3 Slc45a3 Clip4 Wdr55 Ndrg4 Zfp365 Msl2 Hlcs Epn2 Xylb Trmt112
Prdx5 Hspe1 Hspd1 Med1 Mmp17 Arrb1 Eif4h Cecr2 Klhl2 Vac14 Klf5 Klrg2 Tmc6 Ptprn2 Zbtb41 Sh3bp5 Plaat5 Sestd1 Rps29 Slc38a4 Pigl Ncor1 Cdk5r1 Morc1 Ralgapa2
Sfi1 Isoc1 Coxfa4l3 Mtmr10 Tef Arrdc2 Fbxo31 Hhat Slc16a1 Dipk2a BC107364 Meioc Lrfn4 Slc35e2 Zbtb7b Nanog Cbr3 Taok3 Cacna1h Llph Esyt1 Radil Mov10 Osbpl2 Plekha7
Ddx19a Ank2 Rexo2 Zc3h7a Pard3b Enpp4 Spire2 2410002F23Rik Pisd Lbr Prkn Pacrg Vgll4 Man2a2 Insl3 Slx4ip Rarres1 Mkks Nfkbid Nefh Ap1b1 Mia3 Mfn1 Atp5mc2 Wasf1
Cdc40 Spcs3 Prkag2 Rdm1 Ptar1 Gna11 Nphp4 Kcnab2 Tjp1 Rnf139 Rapgef6 Nup210 Ifngr2 Cracdl Afg3l2 Zswim5 Utp14b Acsl3 Nfrkb Spry4 Zhx1 Jarid2 Paip1 Dixdc1 Zfp3
Homer3 Ikbkb Cox20 Fam162a Mix23 Arid2 Fgd4 Cacng4 Sdhaf4 Fdx1 B3galnt2 Ccnjl Dhx30 Kmt5a Nudt3 Slc7a2 Pigw Myo19 Frg2f1 Foxj3 Cdh2 Ubtd2 Myl6b Lig3 Cluh
Abcc1 Fam193a Phospho1 Klf10 Fndc3a Cadm4 Ash2l Ptprm Igf1r Agap1 Ecsit Ppara Hyls1 Kansl1 Fhl1 Tpd52l1 Myo1b Alkbh5 Ndufb4 Mia2 Prkx Hmgcr Zmym2 Lsm6 Zkscan7
Marchf10 Ggnbp2 Anapc5 Fam81a Tgfbr3 Prickle1 Marchf6 Cep85l Ccnb1ip1 Uri1 Sh2d4a Rragd Nt5c3 Zfp715 Rtcb Rce1 Rai1 Klhl8 Tent4a Slc23a2 Cenpx Abl1 Abhd10 Vamp4 Rasip1
Ccdc102a Lnpk H3c15 H3c14 Chchd3 Tmppe Hnrnpf Igf2r Hnrnpd Akap7 Zbtb4 Plcb4 Hcn4 Rasa3 Map1s Kcns2 Dock3 Tead1 Sertad4 Reep1 Heca Gnai1 Zfp719 Ube2e3 Crebrf
Cdk13 Spry1 Scaf8 Timm9 Smyd2 Ntng1 Nin 2700049A03Rik Stra8 Cln8 Cd320 Zfp82 Noc2l Casp9 Zswim6 Sfrp2 Kmt2c Exd2 Nabp2 Wnt1 Dhrs13 Washc4 Dzip1 Dctd Ccdc88c
Rimklb Chst8 Trip13 Tlcd4 Ramac Dstn Cutc Cox15 Ccdc112 Brd9 Wdr41 Rcan1 Pdia5 Sgsm2 Sgms1 Prmt7 Hacd3 Popdc1 Arhgef17 Zfp148 Srd5a1 Pigbos1 Pigb Parn Nsun2
Elavl2 Akt1 Zcchc2 Dock10 Cyb561 Cetn3 Usp6nl Ubb Smarca4 Exosc8 Dock7 Alg5 Foxo1 Anp32e Ruvbl1 Ttc32 Sqle Shroom3 Sdc3 Mgat1 Eid2 Clk3 Ttc39b Trim71 Nhlrc1
Pim3 Hyou1 Lrrk1 Tbkbp1 Smarcc1 Plppr3 Phf10 Prmt2ip Usp4 Tmem50a Cnot6l Zfp827 Suv39h1 Slc4a11 Kcnk4 Foxp1 Ankrd29 Prkaa2 Mreg Lrp6 Frmpd1 Fam234b Clmn Rere Klhl23
Fanci Dennd4b Qng1 Glg1 Foxo3 4933428G20Rik Uchl1 Tob1 Sypl1 Sptan1 Zfp451 Txlna Lrch1 Fibcd1 Tfcp2l1 Eid1 Cdca7l Bmpr2 Tnip2 Cpt1a Ypel2 Wnt5b Ssbp2 Sall1 Trpm4
Kifc3 Chd3 Usp3 Sh3pxd2b Kcna7 Inip Fras1 Fkbp1a Cgas Slc35f3 Plekha1 Map4k4 Klf13 Gsr Zmym5 Rubcn Rprml Rora Gabra2 Fyttd1 Ist1 Hhex Gfra4 Fndc10 Dlx4
Foxr1 Rnf2 Nkain1 H2-L H2-D1 D16Ertd472e Adamts20 Zyg11a Tmem116 Prlr Mtcl1 Erp29 Camk1d Amer1 Tuft1 Slc30a7 Nup93 Med14 Mdfi Kcnq2 Jak2 Hpca Extl2 Atf7 Adap1
Prps1l3 N4bp2l1 Mipol1 Mcrip1 Kdm2b Cldn23 Epb41l1 Eif4e Cebpa Carm1 Sulf1 Socs1 Shisal1 Pibf1 Nfkb1 Fh1 Dis3 Bnc2 Anks3 Dnaaf8 Tbc1d9 Shcbp1l Rnf150 Mpv17l Mapk8
Kazn Entpd6 Birc3 Bcam Zkscan2 Tnrc6b Slc6a16 Skil Ovol2 Med13l Lsm2 Asap1 Phldb1 Alpl Acp6 Abcb10 Zdhhc20 Sccpdh Ccni 2010109A12Rik Rpl13 Gab1 Fam89a Cpne3 Trank1
Tead2 Rasgef1c Ptma Mybl1 Lhx4 Fbxl4 Zhx2 Rps6ka1 Dyrk2 Ajap1 2310057M21Rik Map6 Lifr Kremen1 Ccnl1 Ankrd13b Ado Ube2g1 Ttll13 Ddah1 Creld1 Cdc14b Sema3f Klf4 Gpr135
Zfp526 Rcn1 Snu13 Plxna1 Metap1d Epm2a Eif4b Eif3b Tspan18 Phf24 Igsf9 Dars1 Ccdc6 Tpmt Rprd1a Kdm1b Itgb1 Il17rd Gbx1 Zhx3 Sphk1 Pura Pds5b Lmnb1 Gnaq
Prkacb Mapk11 Galnt7 Dock1 Rhog Osbp2 Lpcat4 Cotl1 Chd1 Polg Gm2832 Galnt11 Brpf3 4930503B20Rik Septin9 Cbfb Mbnl1 Creg2 Bahcc1 Plcl2 Ldb1 Dnmt3b Klhl5 Clint1 Zcwpw1
Tmem132d Stat3 Sox13 Ptpru Mepce Erbin Zbtb25 Zbtb1 Trnp1 Hfm1 Grik3 Tcte2 Pafah1b3 Man1a2 Afdn Stt3b Rnf217 Anapc11 Alyref Slc39a10 Slc38a1 Slc25a36 Cep70 Zbtb43 Nup188
Fam78b Dolk Trpv4 Rasgrp2 Prickle3 Zfp764 Srxn1 Prkg2 Pik3ca Leprotl1 Ebag9 Prkab2 Prdx2 Dux Pxdc1 Ldha Tmeff1 Marchf8 Jmjd1c Dbr1 Foxn2 Smad2 Gja3 Rcc1 Lman1
Fzr1 Tarbp1 Rapgef4 Cic Cd24a Prelid3a Spats2l Prtg Mcmbp Map3k1 Josd1 Kit Fbxl7 Nptx2 Mrpl53 Slc1a1 Ing3 Ccdc63 Cbx2 Shisa3 Mpdz Dact2 Pgd Eif2ak3 Otud4
Zzz3 Abcd3 Cadm1 Tfdp1 Dnmt3a Creb3l2 Zfp568 Clic4
